Organism: Mus musculus
Source: miEAA, GO Annotations indirect mature

microRNAs (52):
mmu-let-7b-5p, mmu-miR-1192, mmu-miR-1195, mmu-miR-122-5p, mmu-miR-124-3p, mmu-miR-124-5p, mmu-miR-1264-3p, mmu-miR-129-5p, mmu-miR-135a-5p, mmu-miR-135b-5p, mmu-miR-139-5p, mmu-miR-149-5p, mmu-miR-15a-5p, mmu-miR-17-5p, mmu-miR-185-5p, mmu-miR-1892, mmu-miR-1929-5p, mmu-miR-1b-3p, mmu-miR-24-3p, mmu-miR-26a-5p, mmu-miR-27a-3p, mmu-miR-3082-5p, mmu-miR-3089-5p, mmu-miR-3097-3p, mmu-miR-324-3p,
mmu-miR-329-3p, mmu-miR-335-3p, mmu-miR-3473a, mmu-miR-3473c, mmu-miR-3473d, mmu-miR-362-3p, mmu-miR-363-5p, mmu-miR-375-3p, mmu-miR-377-3p, mmu-miR-466i-3p, mmu-miR-495-3p, mmu-miR-501-5p, mmu-miR-503-5p, mmu-miR-5110, mmu-miR-5135, mmu-miR-590-3p, mmu-miR-668-3p, mmu-miR-674-5p, mmu-miR-690, mmu-miR-717, mmu-miR-741-3p, mmu-miR-762, mmu-miR-7a-5p, mmu-miR-7b-5p, mmu-miR-804,
mmu-miR-882, mmu-miR-9-5p

microRNA set: paraxial mesoderm development (GO:0048339)
